# negative regulation of vasculature development involved in avascular cornea development in camera-type eye (GO:1901346)

Organism: Mus musculus
Source: miEAA, GO Annotations indirect mature

microRNAs (5):
mmu-miR-5135 mmu-miR-1195 mmu-miR-804 mmu-miR-3089-5p mmu-miR-376c-3p
